Gene set: CTCF H54 hg19
Species: Homo sapiens
Database: Enrichr library ENCODE TF ChIP-seq 2015
Set type: target genes near binding peaks of a transcription factor in ChIP experiments
Resource: http://genome.ucsc.edu/ENCODE/downloads.html

Genes (1999):
AAAS, AADAT, AANAT, AARS2, ABCA15P, ABCA17P, ABCA3, ABCB7, ABCC10, ABCD2, ABCD4, ABCE1, ABHD1, ABHD10, ABHD8, ABLIM3, ABR, ACAT1, ACBD6, ACCS, ACKR3, ACO1, ACOT13, ACTA2, ACTL8,
ADAM17, ADAM22, ADAMTSL5, ADAP1, ADCK5, ADCYAP1R1, ADD2, ADGRG3, ADGRG6, ADNP, ADORA2B, ADPRM, ADPRS, ADSS2, AFDN-DT, AFF1, AFMID, AFTPH, AGAP2, AGAP2-AS1, AGFG1, AGO1, AHI1, AHI1-DT, AIRE,
AKAP1, ALCAM, ALDH5A1, ALDH6A1, ALDH7A1, ALG10, ALG13, ALG5, ALKBH2, ALKBH4, ALKBH5, ALOXE3, ALX4, AMFR, ANAPC2, ANK3, ANKFY1, ANKIB1, ANKRD18DP, ANKRD2, ANKRD20A11P, ANKRD44, ANKRD45, ANKRD46, ANKRD52,
ANKRD6, ANKRD63, ANKS6, ANO3, ANO6, ANP32B, ANTKMT, ANTXR1, ANXA2P2, ANXA2R, ANXA7, AOX1, AP2A2, AP4B1, AP4E1, APBA3, APBB1, API5, APOBEC3C, APOL1, APOL4, APP, AQP11, AQP3, AQR,
ARAP2, ARB2A, ARCN1, ARF4, ARF6, ARG2, ARHGAP22, ARHGDIA, ARHGEF39, ARIH2, ARL2, ARL2-SNX15, ARL4A, ARL8B, ARMC5, ARPC3, ARPP19, ARSA, ARSG, ARSK, ARV1, ASAP3, ASB8, ASF1A, ASNSD1,
ATAD1, ATAD2B, ATE1, ATG16L1, ATL3, ATN1, ATP10D, ATP11C, ATP1B3, ATP5ME, ATP5MJ, ATP6V0D1, ATP6V0E2, ATP6V1D, ATP6V1G2, ATXN7L1, AXIN1, AZI2, B3GALNT1, B3GALT4, B3GLCT, B4GALNT1, B4GALT3, B4GALT6, BACE1,
BAK1, BAMBI, BANK1, BARX2, BATF2, BAX, BCAR3, BCAS4, BCL2L1, BCRP2, BDH2, BDP1, BECN1, BEND3, BIRC2, BIRC3, BLM, BLOC1S5, BLOC1S5-TXNDC5, BLTP3A, BNIP1, BNIP3L, BOD1L1, BOLA3, BOLA3-DT,
BOLL, BORCS5, BPGM, BRD7, BRIX1, BTBD18, BTC, C12orf42, C15orf40, C1orf115, C1orf220, C1orf52, C1QBP, C1QL4, C1RL, C1S, C20orf96, C2CD3, C2CD4A, C3orf80, C5AR1, C6orf147, C6orf89, C7orf25, C7orf57,
CAB39, CAB39L, CABCOCO1, CABP1, CACNG7, CAD, CADM1, CALB2, CALCRL, CALHM5, CAMK2D, CAMK4, CAMLG, CAPN1, CAPZA2, CARM1, CARNMT1, CASK, CASP10, CASP2, CASP3, CASP7, CASTOR3P, CATIP, CATSPER4,
CATSPERD, CATSPERG, CAV1, CBLN2, CBR4, CBS, CCBE1, CCDC13, CCDC142, CCDC144BP, CCDC144NL, CCDC149, CCDC175, CCDC59, CCDC6, CCDC66, CCDC7, CCDC77, CCDC83, CCDC88A, CCL23, CCN1, CCND1, CCNT1, CCZ1,
CCZ1B, CD274, CD80, CD8A, CDADC1, CDC25B, CDC37L1, CDC42BPG, CDC42SE1, CDC73, CDCA8, CDH11, CDH2, CDK17, CDK20, CDPF1, CDS2, CEBPA, CEBPB, CELF1, CELF5, CENPV, CEP104, CEP120, CEP135,
CEP57L1, CERCAM, CES3, CETN4P, CFAP126, CFAP58, CFAP61, CFAP68, CGB1, CGB2, CGRRF1, CHAC2, CHD1L, CHD9, CHEK2, CHGB, CHLSN, CHMP6, CHN1, CHST13, CHSY3, CIB2, CILK1, CISD3, CLDN1,
CLDN6, CLEC18B, CLEC18C, CLGN, CLOCK, CLTB, CLU, CLUHP3, CLUL1, CMPK1, CMTR2, CNIH1, CNNM3, CNOT7, CNPY2, CNTN5, COBLL1, COG2, COG8, COIL, COL21A1, COL6A2, COL6A4P1, COMMD2, COMMD8,
COMTD1, COQ10A, COQ10B, COQ2, COX15, COX8C, COXFA4L3, CPE, CPEB3, CPNE2, CPNE3, CPNE4, CPSF1, CRACR2A, CRBN, CREB1, CREB3, CREB3L4, CREBBP, CREG2, CREM, CRLF3, CRTC3, CRYBB2P1, CSDE1,
CSK, CSNK1G2, CSPP1, CSTF3, CT45A1, CT45A5, CT45A6, CT62, CTNNA2, CTPS1, CTR9, CUL4A, CUL5, CUX1, CXorf58, CYB561D1, CYP4V2, CYREN, CYRIB, DAB1, DAB2, DAGLA, DAPK3, DBNDD1, DCLRE1B,
DCTN1, DDOST, DDX18, DDX20, DDX46, DDX47, DDX6, DECR1, DEF6, DEF8, DEFB1, DEFB123, DENND4B, DENND5A, DENND6B, DESI2, DET1, DFFB, DGAT1, DGAT2, DGCR6, DGKD, DHFR, DHRS13, DHRS4L1,
DHRS7, DHX34, DIP2B, DIRC3, DMAC2, DNAAF9, DNAH11, DNAJB9, DNAJC11, DNLZ, DNM1, DNMT3A, DNMT3B, DNPH1, DOC2GP, DOCK6, DOP1A, DPH7, DPP8, DPP9, DPY19L1, DPYSL3, DRAM1, DRC1, DRC2,
DSTYK, DTD1, DTWD1, DTWD2, DUSP11, DUSP12, DUSP18, DYNC1I1, DYNC2H1, DYNLL1, DYNLT5, EARS2, ECD, ECE2, ECHDC2, ECI1, EDAR, EDEM2, EDN1, EEA1, EEF1A2, EEF1AKMT2, EEF2K, EFHD1, EGR4,
EHD1, EHD2, EHD3, EI24, EID2, EID2B, EIF1B, EIF2B4, EIF2D, EIF3C, EIF3G, EIF4E2, EIF4EBP3, EIF5B, ELMO1, ELMOD1, ELOVL7, ELP6, EMID1, EML1, EML5, ENDOG, ENOSF1, ENOX1, EOGT,
EOLA2, EOMES, EP300, EP400, EPCIP-AS1, EPDR1, EPHX4, EPN2, EPRS1, ERCC5, ERI1, ERLIN2, ERMN, ERMP1, ERO1B, ERP29, ESD, ESM1, ESR1, ESYT2, ETS2, EVA1C, EXD1, EXD3, EXOG,
EXOSC1, EXOSC3, EXOSC6, EXT2, EXTL3, F2R, F5, FA2H, FADS1, FAF2, FAM124A, FAM131C, FAM133B, FAM149B1, FAM161B, FAM162A, FAM171A2, FAM171B, FAM174C, FAM199X, FAM201A, FAM221A, FAM222A, FAM225A, FAM225B,
FAM227B, FAM229B, FAM241B, FAM3C, FAM43A, FAM50B, FAM53B, FAM66A, FAM66B, FAM66C, FAM66D, FAM66E, FAM8A1, FAN1, FANCA, FANCI, FASN, FBLN1, FBXL5, FBXL7, FBXO34, FBXO4, FBXO42, FBXO43, FBXO48,
FBXO6, FBXW5, FCHO2, FGD6, FGFBP2, FHIP2A, FIBP, FITM2, FLJ25363, FLJ33065, FLJ35024, FLJ40852, FLJ45983, FLNA, FLNB, FLOT2, FLRT3, FLT3LG, FMC1, FMNL2, FNTB, FOXA3, FOXN2, FOXO1, FRA10AC1,
FRG1, FRG1BP, FRMD4B, FRMD5, FRMD6-AS1, FRMPD1, FRY, FSD1L, FTSJ3, FUCA1, FXR1, FXR2, FYN, GAA, GAB1, GALNT12, GALNT16, GALNT4, GALT, GAMT, GAPVD1, GATA6, GATAD1, GBA1, GCHFR,
GDE1, GDF15, GDPD1, GEM, GEMIN4, GFM1, GFM2, GGACT, GGNBP1, GGT7, GHITM, GIMAP2, GJC3, GK5, GLB1L3, GLIPR1L2, GLIS3, GLRB, GLTP, GMPS, GNAS, GNB1L, GNPDA2, GON7, GORASP2,
GOSR1, GOT2, GPAM, GPATCH2, GPBP1, GPCPD1, GPKOW, GPR156, GPR160, GPR176, GPR37L1, GPRC5A, GPRC5B, GPRIN1, GPSM2, GRAMD1C, GREB1L, GRIK4, GRK2, GRK4, GRPR, GSTA4, GSTP1, GSTZ1, GTF2H2B,
GTF2H2C, GTF2H2C_2, GTF2IP1, GTF2IRD2, GTF2IRD2B, GTPBP10, GTPBP4, GTSE1, GTSE1-DT, GUCY1B1, GUK1, GUSBP1, GUSBP4, GYG1, GYS1, H3C2, H4C4, HACL1, HACL2, HADHA, HADHB, HAUS6, HAUS7, HBQ1, HCG11,
HDAC2, HDDC3, HEATR5A, HEBP2, HECTD2, HEMK2, HEXIM2, HGF, HIBCH, HIC1, HIF1AN, HINT1, HINT3, HLCS, HM13, HMGN3, HMGN4, HMSD, HNRNPK, HNRNPUL1, HOATZ, HOMER1, HOMER3, HOOK2, HOTAIRM1,
HPD, HPS3, HROB, HS1BP3, HS3ST1, HSBP1L1, HSD17B6, HSD3B7, HSD52, HSDL1, HSPA4L, HSPH1, HTR1E, HTR7, HYCC2, IARS1, IBA57, IER2, IFFO1, IFI27L2, IFI35, IFRD2, IFT38, IFT46, IGBP1,
IGF1, IKBIP, IKZF3, IL12A, IL17D, IL18, IL1RAP, IL6R, IL6ST, IMPDH2, INKA2, INO80D, INPP4A, INPP5E, INPP5F, INSYN2B, INTS1, INTS14, INTS15, INTS9, IPO7, IPO9, IQGAP2, IRAG1-AS1, IRAK1,
IRAK2, IRAK4, IRF9, ISOC1, ITGA1, ITGA10, ITGA6, ITGB3, ITM2C, ITPK1, ITPRID2, IZUMO4, JADE1, JADE3, JAK2, JMJD1C, JMY, KAT2B, KAT5, KAT6B, KATNBL1, KBTBD2, KCNC1, KCNF1, KCNH1,
KCNJ11, KCNJ5-AS1, KCNJ6, KCNT1, KCTD12, KCTD17, KCTD18, KCTD19, KCTD6, KDELR1, KDM1A, KDM3B, KDM5A, KHK, KIAA1191, KIAA1328, KIF15, KIF18B, KIF20B, KIF21A, KIF26B, KIF27, KIF5A, KIF9-AS1, KIFAP3,
KIFBP, KIFC3, KITLG, KIZ, KLF4, KLHDC2, KLHDC9, KLHL27, KLHL3, KRI1, KRIT1, KRT10, KRT20, KRTCAP2, KY, L3HYPDH, LAMA2, LAMB2, LAMC3, LAMTOR5, LANCL1, LATS2, LCN10, LENG1, LIMS3-LOC440895,
LIN7B, LIN7C, LINC00240, LINC00254, LINC00466, LINC00473, LINC00482, LINC00526, LINC02389, LINC02716, LINC02875, LIX1, LMBR1L, LMBRD1, LMO1, LMTK2, LOC100093631, LOC100125556, LOC100128164, LOC100128191, LOC100129662, LOC100130581, LOC100130855, LOC100130890, LOC100130950,
LOC100131060, LOC100131067, LOC100131366, LOC100132273, LOC100133091, LOC100133161, LOC100133461, LOC100190940, LOC100268168, LOC100270804, LOC100272228, LOC100287042, LOC100288181, LOC100289211, LOC100289561, LOC100293516, LOC100499227, LOC100505478, LOC100505549, LOC100505658, LOC100505676, LOC100505687, LOC100505795, LOC100505826, LOC100506023,
LOC100506385, LOC100506474, LOC100506649, LOC100506714, LOC100506746, LOC100506776, LOC100506866, LOC100507043, LOC100507373, LOC100616668, LOC100628307, LOC100630918, LOC100630923, LOC100652791, LOC148189, LOC148413, LOC152217, LOC153469, LOC158572, LOC283050, LOC283104, LOC284294, LOC284801, LOC285375, LOC285626,
LOC286002, LOC386758, LOC388796, LOC388906, LOC389247, LOC389634, LOC400927, LOC400940, LOC401588, LOC439949, LOC440117, LOC440356, LOC63930, LOC641298, LOC642361, LOC643650, LOC644246, LOC644838, LOC645513, LOC648691, LOC727710, LOC728066, LOC728084, LOC728723, LOC730102,
LOC730668, LOC91450, LOH12CR2, LPAR1, LPGAT1, LRIF1, LRRC15, LRRC20, LRRC36, LRRC4C, LRRC59, LRRC71, LRRC8C, LRRC8C-DT, LRRTM3, LRRTM4, LRWD1, LSM11, LUC7L2, LXN, LYPD6, LYRM9, MAGEB2, MAGEB6, MALL,
MAN1A1, MAP2, MAP3K1, MAP3K15, MAP3K20, MAP4K2, MAP4K5, MAPK14, MAPK1IP1L, MAPK8IP3, MAPT, MARCHF1, MARCHF5, MARCHF7, MARCHF8, MARS1, MAST1, MAT1A, MAT2B, MATK, MB, MBD2, MBTPS2, MCFD2, MCIDAS,
MCM3AP-AS1, MDM2, MDP1, MEAF6, MECR, MED12L, MED4, MEGF10, MELTF, MELTF-AS1, MEST, MESTIT1, METAP1, METTL2A, METTL2B, METTL5, MFAP3L, MFGE8, MGC72080, MICAL1, MICAL3, MICALL1, MICU3, MIEN1, MIF4GD,
MIMS1, MINDY2, MINDY3, MIPEP, MIR100HG, MIR1260B, MIR1281, MIR1322, MIR138-1, MIR152, MIR155HG, MIR1915, MIR197, MIR22, MIR2277, MIR3124, MIR3196, MIR323B, MIR330, MIR3687, MIR3939, MIR449C, MIR4521, MIR4642, MIR4785,
MIR520C, MIR592, MIR663A, MIR718, MIS18BP1, MISO1, MKNK2, MLLT11, MMAA, MMP10, MN1, MNAT1, MND1, MOB1B, MOB3A, MOB3B, MORF4L2, MORN4, MOXD1, MPLKIP, MPPED2, MPZL2, MREG, MRGPRF, MRM1,
MRPL12, MRPL17, MRPL23, MRPL34, MRPL38, MRPL39, MRPL53, MRPL55, MRPL58, MRPS2, MRPS33, MS4A15, MSANTD3, MSL1, MT1DP, MTCH2, MTDH, MTFMT, MTG1, MTHFD1L, MTMR6, MTMR9, MTRES1, MTRNR2L8, MUS81,
MYCBP, MYH7B, MYL12B, MYO18A, MYO1D, MYOF, MYSM1, MZT2A, MZT2B, N4BP1, N4BP2, N4BP2L2, NAA20, NAA80, NAAA, NABP2, NADK2, NAE1, NANP, NAPB, NAT10, NBEA, NBL1, NBN, NBPF10,
NCBP2, NCBP3, NCEH1, NCKAP1, NCKIPSD, NCOA3, NCOA4, NCOA5, NCOR1, NDC1, NDST2, NDST3, NDST4, NDUFA6, NDUFA7, NDUFAB1, NDUFAF4, NDUFAF6, NDUFB10, NDUFB11, NDUFB3, NDUFB7, NDUFV1, NECAP2, NEDD4,
NEFL, NEK5, NEMF, NEURL3, NF2, NFKBIA, NFKBIL1, NFS1, NFU1, NGFR, NHLRC1, NID1, NIP7, NIPBL, NIPSNAP2, NKAP, NKIRAS1, NKRF, NLE1, NLRX1, NMT2, NMU, NMUR1, NOB1, NOC3L,
NOL11, NOL7, NOL9, NOM1, NOMO3, NOP10, NOXA1, NPPC, NPR1, NPY1R, NR1D2, NR2C1, NR4A3, NRTN, NSA2, NSG2, NSL1, NSMCE4A, NSUN5P1, NSUN5P2, NSUN6, NTHL1, NTS, NUDT17, NUDT4,
NUDT4B, NUP43, NUS1, OCIAD2, OCRL, ODAD1, ODAD3, ODR4, OGFRL1, OMA1, OPA1, OR2L13, OR51E2, OS9, OSBPL3, OSBPL6, OSBPL7, OSGEPL1, OTUD3, OTUD4, OVCA2, OXR1, OXTR, P4HA1, P4HTM,
PABPC4, PAH, PAIP2, PAK1, PAK6, PALM3, PANK2, PARL, PARM1, PARP1, PARP3, PARPBP, PBLD, PCCB, PCDH15, PCDHA12, PCDHA13, PCDHA2, PCDHA4, PCDHA6, PCDHAC1, PCDHB10, PCDHB13, PCDHB2, PCDHB5,
PCDHB7, PCDHB8, PCDHGA11, PCDHGA12, PCDHGA2, PCDHGB7, PCDHGC3, PCGEM1, PCGF5, PCID2, PCM1, PCNA, PCNX1, PCP4, PCSK5, PDCD11, PDCL3, PDE3B, PDE4A, PDGFD, PDGFRL, PDLIM1, PDLIM3, PDRG1, PDS5A,
PDS5B, PDSS2, PDZD9, PEG10, PELI1, PFDN4, PGAP3, PGAP4, PHAX, PHC3, PHKG1, PIAS2, PIGC, PIGF, PIGH, PIGL, PIGO, PIK3IP1, PIN1, PINK1, PIP5K1C, PIPOX, PIR, PKIG, PKN2,
PKN3, PKNOX2, PLEKHA8P1, PLEKHJ1, PLK2, PLOD3, PLPP3, PLPP6, PLPPR4, PLXNB3, PMPCB, PMS2P2, PMS2P5, PNRC1, PODNL1, POFUT1, POLDIP3, POLM, POLR1F, POLR2C, POLR2D, POLR2H, POLR2J, POLR2J2, POLR2J3,
POLR2J4, POLR3B, POLR3E, POM121, POMK, POMT2, POU2AF3, POU2F1, POU5F2, PPA2, PPARG, PPIF, PPIP5K1, PPM1F, PPM1K, PPP1CB, PPP1R14A, PPP1R21, PPP1R3A, PPP1R3D, PPP1R9A, PPP2CB, PPP3CC, PPP6C, PRAME,
PRCP, PRDM1, PRDM4, PRDX4, PRDX5, PRELID1, PRH1-PRR4, PRICKLE2, PRKAG1, PRKAR2B, PRKCA, PRKCG, PRKCH, PRKCQ, PRPF18, PRPF40B, PRPF6, PRR16, PRR23B, PRR23C, PRRC2C, PRSS30P, PRSS35, PRSS38, PRSS50,
PRTFDC1, PRTG, PSD3, PSMA1, PSMB4, PSMC3IP, PSMD6, PTGS2, PTK2, PTP4A2, PTPN13, PTPRE, PTPRK, PTPRM, PTPRU, PUS7L, PXDC1, PXK, PXYLP1, PYROXD1, QDPR, QRFP, R3HCC1, RAB11A, RAB11FIP2,
RAB12, RAB14, RAB18, RAB1A, RAB21, RAB24, RAB3IP, RAB6A, RABGGTA, RAD1, RAD51D, RADIL, RAI14, RALGAPA1, RANBP9, RAPGEF3, RAPH1, RARS1, RASGEF1C, RASGRP1, RBBP6, RBM10, RBM17, RBM19, RBM45,
RBM47, RBM48, RBPJ, RCAN2, RCC2, REEP5, RELT, REPS1, RERG, RETREG2, REX1BD, REXO2, RFESD, RFXAP, RGMB, RGPD5, RGPD6, RGPD8, RGS20, RGS7BP, RGS9, RHOC, RHOJ, RHOT1, RHOT2,
RIF1, RIGI, RIMS1, RINT1, RMDN1, RMI1, RND3, RNF123, RNF138P1, RNF141, RNF144A, RNF146, RNF150, RNF152, RNF2, RNF216, RNF216P1, RNF217-AS1, RNF220, RNF224, RNF39, RNF7, RNLS, RNMT, ROM1,
ROMO1, ROR1, ROR2, RP9P, RPGR, RPIA, RPL10A, RPL11, RPL22L1, RPL23AP82, RPL24, RPL26L1, RPL36, RPL36A, RPL36A-HNRNPH2, RPL38, RPL39L, RPL5, RPLP0, RPP14, RPP40, RPRM, RPS15, RPS17, RPS20,
RPS28, RPS3A, RPS4X, RRP1, RRS1, RSAD1, RSBN1L, RSF1, RSL24D1, RSPH1, RSPH3, RSPO2, RTL10, RTN1, RTN4, RUBCN, RUFY2, RUFY4, RUSC2, RWDD1, RWDD3, RWDD4, S100A1, SAAL1, SAE1,
SAMD11, SARAF, SAXO5, SBDS, SCAF11, SCAF8, SCAMP1, SCAP, SCARA5, SCARNA2, SCG2, SCN2A, SCN3A, SCNN1G, SCO1, SCO2, SCRN2, SDC1, SDHAP2, SEC14L1, SEC31A, SEC62, SECISBP2L, SELL, SEMA3A,
SEMA3C, SEMA3E, SEMA3G, SEMA6A, SEPTIN2, SERTAD2, SERTAD4, SETD1A, SETDB1, SF3A3, SFI1, SGCE, SGCZ, SGK1, SGPL1, SGTA, SH3BGRL3, SH3GL1, SH3GLB1, SH3KBP1, SH3PXD2A, SH3RF1, SIDT1, SILC1, SIRT1,
SIRT4, SLC14A2, SLC16A1, SLC16A14, SLC16A9, SLC19A1, SLC19A2, SLC25A15, SLC25A22, SLC25A36, SLC25A37, SLC25A38, SLC25A4, SLC25A44, SLC25A48, SLC25A5-AS1, SLC25A51, SLC26A6, SLC27A2, SLC29A3, SLC30A5, SLC31A2, SLC35B2, SLC35B4, SLC36A1,
SLC37A2, SLC37A4, SLC38A11, SLC38A4, SLC39A1, SLC39A14, SLC44A3, SLC48A1, SLC5A10, SLC5A5, SLC60A2, SLC61A1, SLC66A1LP, SLC9A5, SLIT3, SLITRK1, SLTM, SMARCC2, SMARCD1, SMCO4, SMCP, SMG7, SMIM12, SMIM13, SMIM29,
SMIM7, SMIM8, SMPD2, SMTNL2, SMYD3, SNAI1, SNAI3-AS1, SNAR-B1, SNAR-B2, SNAR-C3, SNAR-F, SNAR-G1, SNAR-G2, SNAR-H, SNHG11, SNHG20, SNHG7, SNORA17A, SNORA52, SNORD111B, SNORD1C, SNRNP40, SNRPD1, SNRPF, SNX10,
SNX13, SNX14, SNX17, SNX18, SNX19, SNX7, SOAT1, SOCS2, SOCS4, SOCS5, SORL1, SOS1, SOX13, SPAST, SPATA20, SPATA2L, SPATA6L, SPECC1, SPECC1L, SPEF2, SPG11, SPINK13, SPINK2, SPOCD1, SPOCK1,
SPOCK3, SPP1, SPR, SPRY4, SPRYD4, SPRYD7, SPSB4, SREK1IP1, SRGAP1, SRGAP3, SRP9, SRRM3, SRSF10, SRSF3, SRSF4, SRSF9, SRXN1, SSBP1, SSNA1, SSRP1, ST6GALNAC5, ST8SIA6, STAG1, STAG2, STAM2,
STARD10, STEAP1, STEAP1B, STEAP2, STIP1, STK32A, STMP1, STOML1, STPG2, STRBP, STX16, STX16-NPEPL1, STX6, STX8, STXBP3, STYK1, SUGCT, SUGT1P3, SULF2, SUMF2, SUSD4, SV2B, SVIL, SVIP, SWAP70,
SYCE3, SYN1, SYN3, SYNE2, SYNGR1, SYNRG, SYPL1, SYS1, SYT14, SYT7, SYTL2, TAB1, TADA1, TADA2B, TAF12, TAF1B, TAF1C, TAFA2, TALDO1, TAMM41, TATDN3, TBC1D19, TBC1D20, TBC1D32, TBC1D9B,
TBX1, TBX21, TCHP, TCN1, TCTN3, TDRD12, TDRKH, TEDC1, TEN1, TEN1-CDK3, TEX22, TEX261, TGFBI, THAP2, THAP8, THEM6, THOC2, THOC5, TIAM1, TICAM2, TIGD4, TIMCC, TIMM8B, TIPARP-AS1, TIPRL,
TK1, TLCD1, TLCD5, TLE3, TLL2, TLR10, TLR6, TM2D3, TM7SF3, TMBIM1, TMC4, TMC7, TMCO1, TMCO6, TMED3, TMED8, TMEM106C, TMEM116, TMEM131L, TMEM145, TMEM150C, TMEM167B, TMEM179B, TMEM18, TMEM184A,
TMEM205, TMEM219, TMEM230, TMEM242, TMEM243, TMEM272, TMEM35B, TMEM44, TMEM51, TMEM51-AS1, TMEM65, TMOD4, TMT1B, TMX1, TMX4, TNFRSF10A, TNFRSF11A, TNFRSF19, TNFRSF21, TNNT3, TNR, TNS1, TNS3, TOM1, TOM1L1,
TOMM20L, TOMM22, TOMM6, TOMM7, TOR2A, TOX4, TP53I11, TPD52L1, TPGS2, TPH2, TPM1, TPPP3, TPST1, TPTE2P1, TRA2B, TRAF4, TRAF6, TRAM1, TRAPPC11, TRAPPC5, TRIM14, TRIM3, TRIM37, TRIM52, TRIM59,
TRIP4, TRMO, TRMT2A, TRPC4AP, TRPC7, TSC2, TSC22D3, TSFM, TSLIG3C, TSPAN16, TSPAN6, TTC13, TTC33, TTC5, TTC7B, TTLL4, TTPAL, TTYH1, TTYH2, TUBB2A, TUBBP5, TUBE1, TUFM, TWSG1, TYSND1,
U2AF1, UACA, UBA6-DT, UBAC1, UBE2L6, UBE2O, UBE2Z, UBE3D, UBFD1, UBL7, UBR2, UBR7, UBXN2B, UBXN4, ULK2, ULK3, UNC13B, UNC5B, UNC5C, UQCC2, UQCRC1, UQCRH, USP15, USP2, USP25,
USP38, USP4, USP42, USPL1, UTP23, UTP25, VGLL2, VIRMA, VPS13A, VPS13D, VPS25, VPS35L, VPS36, VPS37A, VPS37D, VPS4A, VPS8, VSIR, VSTM4, VTI1A, WDFY3-AS2, WDHD1, WDR33, WDR41, WDR7,
WDR70, WFDC10A, WIF1, WIPF2, WNT9B, WRAP73, WRNIP1, WSCD2, WT1-AS, WWC3, XKR5, XRN2, XTBD1, XYLB, YARS2, YDJC, YKT6, YLPM1, YME1L1, YTHDC2, YTHDF2, ZBBX, ZBED11, ZBTB33, ZBTB39,
ZBTB45, ZC3H10, ZC3H12D, ZC3H13, ZC3H7A, ZC3H7B, ZCCHC4, ZCCHC9, ZDHHC1, ZDHHC18, ZDHHC5, ZDHHC6, ZEB2, ZFAND4, ZFAND6, ZFC3H1, ZFP36L1, ZMYM3, ZNF114, ZNF180, ZNF197, ZNF211, ZNF212, ZNF219, ZNF221,
ZNF234, ZNF256, ZNF266, ZNF268, ZNF280C, ZNF282, ZNF326, ZNF337, ZNF341, ZNF346, ZNF354A, ZNF354B, ZNF365, ZNF398, ZNF425, ZNF548, ZNF554, ZNF555, ZNF582, ZNF585A, ZNF589, ZNF593, ZNF594, ZNF607, ZNF611,
ZNF621, ZNF638, ZNF649, ZNF670, ZNF670-ZNF695, ZNF674, ZNF691, ZNF746, ZNF765, ZNF767P, ZNF772, ZNF783, ZNF785, ZNF786, ZNF814, ZNF821, ZNHIT1, ZNHIT6, ZNRF2, ZRANB2, ZSCAN12, ZSCAN23, ZSCAN25, ZXDB
